# disseminated intravascular coagulation

Organism: Mus musculus
Source: Alliance of Genome Resources disease annotations
Evidence codes: IEA electronic annotation

A disorder characterized by procoagulant substances entering the general circulation causing a systemic thrombotic process. The activation of the clotting mechanism may arise from any of a number of disorders. A majority of the patients manifest skin lesions, sometimes leading to PURPURA FULMINANS.

Associated genes (16):
- Adamts13 (ADAM metallopeptidase with thrombospondin type 1 motif 13): marker via orthology, IEA based on ADAMTS13 (Hsa)
- Elane (elastase, neutrophil expressed): marker via orthology, IEA based on ELANE (Hsa)
- F13a1 (coagulation factor XIII, A1 subunit): implicated via orthology, IEA based on F13A1 (Hsa)
- F2 (coagulation factor II): marker via orthology, IEA based on F2 (Hsa) | implicated via orthology, IEA based on F2 (Rno)
- F3 (coagulation factor III, tissue factor): implicated via orthology, IEA based on F3 (Hsa) | marker via orthology, IEA based on F3 (Hsa), F3 (Rno)
- Fga (fibrinogen alpha chain): marker via orthology, IEA based on Fga (Rno)
- Gp6 (glycoprotein 6 platelet): marker via orthology, IEA based on GP6 (Hsa)
- Il10 (interleukin 10): marker via orthology, IEA based on IL10 (Hsa)
- Il6 (interleukin 6): marker via orthology, IEA based on IL6 (Hsa); IEA based on IL6 (Hsa), Il6 (Rno) | implicated via orthology, IEA based on Il6 (Rno)
- Plat (plasminogen activator, tissue): marker via orthology, IEA based on PLAT (Hsa), Plat (Rno) | implicated via orthology, IEA based on Plat (Rno)
- Proc (protein C): marker via orthology, IEA based on PROC (Hsa)
- Serpinc1 (serine (or cysteine) peptidase inhibitor, clade C (antithrombin), member 1): implicated via orthology, IEA based on SERPINC1 (Hsa), serpinc1 (Dre)
- Serpine1 (serine (or cysteine) peptidase inhibitor, clade E, member 1): marker via orthology, IEA based on Serpine1 (Rno)
- Tfpi (tissue factor pathway inhibitor): implicated via orthology, IEA based on TFPI (Hsa) | marker via orthology, IEA based on TFPI (Hsa), Tfpi (Rno)
- Thbd (thrombomodulin): implicated via orthology, IEA based on THBD (Hsa)
- Tnf (tumor necrosis factor): marker via orthology, IEA based on TNF (Hsa)

Identifier: DOID:11247
Synonyms: Consumption Coagulopathies; Consumption Coagulopathy; defibrination syndrome; DIC; diffuse or disseminated intravascular coagulation
Parent terms: is a blood coagulation disease; is a hemorrhagic disease; is a thrombophilia
Child terms with annotated genes: DIC in newborn (1)
